GO term: positive regulation of low-density lipoprotein particle receptor catabolic process
Species: Gallus gallus
Database: Gene Ontology annotations
Description: Any process that activates or increases the frequency, rate or extent of the chemical reactions and pathways resulting in the breakdown of low-density lipoprotein particle receptors.
Identifier: GO:0032805
Synonyms: positive regulation of low-density lipoprotein receptor breakdown; positive regulation of low-density lipoprotein receptor catabolic process; positive regulation of low-density lipoprotein receptor catabolism; positive regulation of low-density lipoprotein receptor degradation; up regulation of low-density lipoprotein receptor catabolic process; up-regulation of low-density lipoprotein receptor catabolic process
Parent terms: is a regulation of low-density lipoprotein particle receptor catabolic process; is a positive regulation of protein catabolic process; is a positive regulation of receptor catabolic process
Regulates: positively regulates low-density lipoprotein particle receptor catabolic process
Aspect: biological process
Evidence codes: IEA electronic annotation

Genes annotated directly (1):
- PCSK9 (proprotein convertase subtilisin/kexin type 9): involved in, IEA
